# UDP-xylose transmembrane transport

Organism: Caenorhabditis elegans
Source: Gene Ontology annotations
Aspect: biological process
Evidence codes: IEA electronic annotation

The directed movement of UDP-xylose into, out of or within a cell, or between cells, by means of some agent such as a transporter or pore. UDP-xylose is a substance composed of xylose in glycosidic linkage with uridine diphosphate.

Genes annotated directly (2):
- nstp-1 (UAA transporter): involved in, IEA
- nstp-2 (UDP-xylose and UDP-N-acetylglucosamine transporter): involved in, IEA

Identifier: GO:0015790
Parent terms: is a pyrimidine nucleotide-sugar transmembrane transport
